Organism: Danio rerio
Source: Gene Ontology annotations
Aspect: biological process
Evidence codes: IBA biological aspect of ancestor; IEA electronic annotation; ISS sequence or structural similarity

Genes annotated directly (8):
- prkdc (protein kinase, DNA-activated, catalytic subunit): involved in, IEA
- xrcc5 (X-ray repair complementing 5): involved in, IEA; IBA
- tp53bp1 (tumor protein p53 binding protein, 1): involved in, IEA
- rnf8 (ring finger protein 8, E3 ubiquitin protein ligase): involved in, ISS
- nhej1 (nonhomologous end-joining factor 1): involved in, ISS; IBA; IEA
- xrcc4 (X-ray repair complementing 4): involved in, IBA; IEA
- xrcc6 (X-ray repair cross complementing 6): involved in, IEA; IBA
- xrcc1 (X-ray repair complementing 1): involved in, IEA

Genes annotated directly: involved in, IBA (6):
dclre1a dclre1b dclre1c mre11a pnkp polb

Further genes annotated to more specific terms (2):
lig3 polq

GO term: double-strand break repair via nonhomologous end joining
The repair of a double-strand break in DNA in which the two broken ends are rejoined with little or no sequence complementarity. Information at the DNA ends may be lost due to the modification of broken DNA ends. This term covers instances of separate pathways, called classical (or canonical) and alternative nonhomologous end joining (C-NHEJ and A-NHEJ). These in turn may further branch into sub-pathways, but evidence is still unclear.
Identifier: GO:0006303
Synonyms: NHEJ
Parent terms: is a double-strand break repair
Child terms with annotated genes: double-strand break repair via classical nonhomologous end joining (1); double-strand break repair via alternative nonhomologous end joining (2)
